Organism: Homo sapiens
Source: Gene Ontology annotations
Aspect: biological process
Evidence codes: IBA biological aspect of ancestor

Genes annotated directly (1):
- ACAA1 (acetyl-CoA acyltransferase 1): involved in, IBA

GO term: phenylacetate catabolic process
The chemical reactions and pathways resulting in the breakdown of phenylacetate.
Identifier: GO:0010124
Synonyms: phenylacetate breakdown; phenylacetate catabolism; phenylacetate degradation
Parent terms: is a xenobiotic catabolic process; is a benzene-containing compound metabolic process; is a monocarboxylic acid catabolic process
